Phenotype: resistance to Calcofluor White
Species: Schizosaccharomyces pombe
Database: PomBase single-locus phenotype annotations
Description: An increased chemical resistance phenotype observed in the vegetative growth phase of the life cycle in which cells grow in the presence of a higher concentration of Calcofluor White than normal.
Identifier: FYPO:0001884
Synonyms: resistance to Calcofluor White during vegetative growth; resistant to Calcofluor White
Parent terms: is a increased resistance to chemical during vegetative growth

Genes whose perturbation gives this phenotype (121):
- bxi1 (BAX inhibitor family protein Bxi1): bxi1delta (deletion, cell growth assay) PMID:37787768
- rpl2002 (60S ribosomal protein eL20): rpl2002delta (deletion, cell growth assay) PMID:37787768
- prz1 (calcineurin-responsive transcription factor Prz1): prz1delta (deletion, cell growth assay) PMID:37787768
- fet4 (iron/zinc ion transporter): fet4delta (deletion, cell growth assay) PMID:37787768
- SPOM_SPBC1604.03C (uncharacterized protein): SPBC1604.03cdelta (deletion, cell growth assay) PMID:37787768
- mkh1 (MEK kinase (MEKK) Mkh1): mkh1delta (deletion, cell growth assay) PMID:18793338
- rlc1 (myosin II regulatory light chain Rlc1): rlc1delta (deletion, cell growth assay) PMID:37787768
- nxt3 (ubiquitin protease cofactor Nxt3): nxt3delta (deletion, cell growth assay) PMID:37787768
- rpl502 (60S ribosomal protein L5): rpl502delta (deletion, cell growth assay) PMID:37787768
- arv1 (Arv1-like family protein Arv1): arv1delta (deletion, cell growth assay) PMID:37787768
- rpl1502 (60S ribosomal protein eL15): rpl1502delta (deletion, cell growth assay) PMID:37787768
- epr1 (ATPase co-chaperone protein): epr1delta (deletion, cell growth assay) PMID:37787768
- cpc2 (40S ribosomal protein RACK1): cpc2delta (deletion, cell growth assay) PMID:37787768
- mug24 (rrm type RNA-binding protein): mug24delta (deletion, cell growth assay) PMID:37787768
- rps1501 (40S ribosomal protein uS19): rps1501delta (deletion, cell growth assay) PMID:37787768
- pre9 (proteasome core particle subunit alpha 3): pre9delta (deletion, cell growth assay) PMID:37787768
- SPOM_SPAC1F12.10C (NADPH-hemoprotein reductase): SPAC1F12.10cdelta (deletion, cell growth assay) PMID:37787768
- cap1 (adenylyl cyclase-associated protein Cap1): cap1delta (deletion, cell growth assay) PMID:37787768
- pub1 (HECT-type ubiquitin-protein ligase E3 Pub1): pub1delta (deletion, cell growth assay) PMID:37787768
- sdc1 (Set1C complex and Lid2 complex subunit, Dpy-30 domain Sdc1): sdc1delta (deletion, cell growth assay) PMID:37787768
- rpp102 (ribosomal protein P1): rpp102delta (deletion, cell growth assay) PMID:37787768
- nop52 (Nop52 family nucleolar protein): nop52delta (deletion, cell growth assay) PMID:37787768
- rps1502 (40S ribosomal protein uS19): rps1502delta (deletion, cell growth assay) PMID:37787768
- ubx2 (UBX domain protein Ubx2): ubx2delta (deletion, cell growth assay) PMID:37787768
- acb1 (acyl-coenzyme A binding protein): acb1delta (deletion, cell growth assay) PMID:37787768
- sod2 (manganese superoxide dismutase): sod2delta (deletion, cell growth assay) PMID:37787768
- rpl1801 (60S ribosomal protein L18): rpl1801delta (deletion, cell growth assay) PMID:37787768
- rho2 (Rho family GTPase Rho2): rho2delta (deletion, cell growth assay) PMID:18793338
- pek1 (MAP kinase kinase Pek1): pek1delta (deletion, cell growth assay) PMID:34984977
- ubi1 (ubiquitin-60S ribosomal protein L40 fusion protein): ubi1delta (deletion, cell growth assay) PMID:37787768
- mpr1 (histidine-containing response regulator phosphotransferase Mpr1): mpr1delta (deletion, cell growth assay) PMID:37787768
- rpl1602 (60S ribosomal protein uL13): rpl1602delta (deletion, cell growth assay) PMID:37787768
- rpa12 (DNA-directed RNA polymerase I core subunit Rpa12): rpa12delta (deletion, cell growth assay) PMID:37787768
- tas3 (RITS complex subunit 3): tas3delta (deletion, cell growth assay) PMID:37787768
- cdr1 (serine/threonine protein kinase (NIM1 family) Cdr1/Nim1): cdr1delta (deletion, cell growth assay) PMID:37787768
- ric1 (Rab-specific(Ryh1/Ypt6) Ric1-Rgp1 guanyl-nucleotide exchange factor subunit Ric1/Sat4): ric1delta (deletion, cell growth assay) PMID:37787768
- rpl3602 (60S ribosomal protein L36): rpl3602delta (deletion, cell growth assay) PMID:37787768
- dre4 (splicing-associated factor Dre4): dre4delta (deletion, cell growth assay) PMID:37787768
- eng1 (cell septum surface endo-1,3-beta-glucanase Eng1): eng1delta (deletion, cell growth assay) PMID:37787768
- cwf14 (regulator Swf14): cwf14delta (deletion, cell growth assay) PMID:37787768
- sep1 (DNA-binding forkhead transcription factor Sep1): sep1delta (deletion, cell growth assay) PMID:37787768
- rpl702 (60S ribosomal protein L7b): rpl702delta (deletion, cell growth assay) PMID:37787768
- ppr2 (PPR repeat-containing protein Ppr2): ppr2delta (deletion, cell growth assay) PMID:37787768
- rps1701 (40S ribosomal protein eS17): rps1701delta (deletion, cell growth assay) PMID:37787768
- rpl501 (60S ribosomal protein uL18): rpl501delta (deletion, cell growth assay) PMID:37787768
- SPOM_SPBC530.11C (transcription factor): SPBC530.11cdelta (deletion, cell growth assay) PMID:37787768
- cid12 (poly(A) polymerase Cid12): cid12delta (deletion, cell growth assay) PMID:37787768
- grt1 (transcription factor Grt1): grt1delta (deletion, cell growth assay) PMID:37787768
- hip4 (histone H3.3-H4 chaperone, HIR complex subunit Hip4): hip4delta (deletion, cell growth assay) PMID:37787768
- sft1 (SNARE protein Sft1): sft1delta (deletion, cell growth assay) PMID:37787768
- dsc3 (protein dsc3): dsc3delta (deletion, cell growth assay) PMID:37787768
- med6 (mediator complex subunit Med6): med6delta (deletion, cell growth assay) PMID:37787768
- sls1 (translation factor Sls1): sls1delta (deletion, cell growth assay) PMID:37787768
- fkh2 (DNA-binding forkhead transcription factor Fkh2): fkh2delta (deletion, cell growth assay) PMID:37787768
- rex1 (3'-5'- exoribonuclease Rex1): rex1delta (deletion, cell growth assay) PMID:37787768
- SPOM_SPCC63.06 (WD repeat-containing protein): wdr89delta (deletion, cell growth assay) PMID:37787768
- rpl901 (60S ribosomal protein L9): rpl901delta (deletion, cell growth assay) PMID:37787768
- erp2 (COPII-coated vesicle-associated protein Erp2/3/4): erp2delta (deletion, cell growth assay) PMID:37787768
- mrh5 (RNA helicase): mrh5delta (deletion, cell growth assay) PMID:37787768
- rpp103 (ribosomal protein P1): rpp103delta (deletion, cell growth assay) PMID:37787768
- rsv2 (DNA-binding transcription factor Rsv2): rsv2delta (deletion, cell growth assay) PMID:34984977
- red1 (protein Red1): red1delta (deletion, cell growth assay) PMID:37787768
- rps001 (40S ribosomal protein uS2): rps001delta (deletion, cell growth assay) PMID:37787768
- rps1002 (40S ribosomal protein eS10): rps1002delta (deletion, cell growth assay) PMID:37787768
- med13 (mediator complex subunit Med13): med13delta (deletion, cell growth assay) PMID:37787768
- SPOM_SPBC17A3.05C (J domain-containing protein): SPBC17A3.05cdelta (deletion, cell growth assay) PMID:37787768
- int6 (translation initiation factor): int6delta (deletion, cell growth assay) PMID:34984977
- rpl3202 (60S ribosomal protein eL32): rpl3202delta (deletion, cell growth assay) PMID:37787768
- est1 (telomerase regulator Est1): est1delta (deletion, cell growth assay) PMID:37787768
- sim3 (CENP-A chaperone, NASP family, Sim3): sim3delta (deletion, cell growth assay) PMID:37787768
- dbl2 (DNA recombination protein Dbl2): dbl2delta (deletion, cell growth assay) PMID:37787768
- mek1 (meiosis-specific serine/threonine protein kinase): mek1delta (deletion, cell growth assay) PMID:37787768
- rpl4302 (60S ribosomal protein eL43): rpl4302delta (deletion, cell growth assay) PMID:37787768
- vps11 (HOPs complex subunit Pep5/Vps11): vps11delta (deletion, cell growth assay) PMID:37787768
- cyc3 (cytochrome c heme lyase): cyc3delta (deletion, cell growth assay) PMID:37787768
- mus7 (DNA repair protein Mus7/Mms22): mus7delta (deletion, cell growth assay) PMID:37787768
- ryh1 (Rab family GTPase Ryh1): ryh1delta (deletion, cell growth assay) PMID:37787768
- ubp14 (ubiquitin hydrolase Ubp14): ubp14delta (deletion, cell growth assay) PMID:37787768
- ogm4 (ER membrane O-mannosyltransferase Ogm4): ogm4delta (deletion, cell growth assay) PMID:37787768
- nup61 (nucleoporin Nup61): nup61delta (deletion, cell growth assay) PMID:37787768
- rpl2301 (60S ribosomal protein L23): rpl2301delta (deletion, cell growth assay) PMID:37787768
- kin1 (MARK/PAR-1 kinase Kin1): kin1delta (deletion, cell growth assay) PMID:37787768
- rnf13 (RING finger protein): rnf13delta (deletion, cell growth assay) PMID:37787768
- SPOM_SPAC1F12.06C (DNA repair endonuclease): SPAC1F12.06cdelta (deletion, cell growth assay) PMID:37787768
- rpl2702 (60S ribosomal protein eL27): rpl2702delta (deletion, cell growth assay) PMID:37787768
- imt3 (mannosyltransferase Imt3): imt3delta (deletion, cell growth assay) PMID:37787768
- rpl4301 (60S ribosomal protein eL43): rpl4301delta (deletion, cell growth assay) PMID:37787768
- ask1 (DASH complex subunit Ask1): ask1delta (deletion, cell growth assay) PMID:37787768
- stc1 (CLRC complex-Argonaute linker protein Stc1): stc1delta (deletion, cell growth assay) PMID:37787768
- seh1 (GATOR2-SEACAT complex WD repeat subunit Seh1): seh1delta (deletion, cell growth assay) PMID:37787768
- tea2 (kinesin family plus-end directed microtubule motor Tea2): tea2delta (deletion, cell growth assay) PMID:37787768
- rpl2802 (60S ribosomal protein uL15): rpl2802delta (deletion, cell growth assay) PMID:37787768
- dip5 (amino acid transporter Dip5): dip5delta (deletion, cell growth assay) PMID:37787768
- tip1 (CLIP170 family protein Tip1): tip1delta (deletion, cell growth assay) PMID:37787768
- bud20 (zinc finger ribosome biogenesis protein): bud20delta (deletion, cell growth assay) PMID:37787768
- pdk1 (serine/threonine protein kinase Ppk21/Pdk1): pdk1delta (deletion, cell growth assay) PMID:37787768
- saf1 (splicing-associated factor Saf1): saf1delta (deletion, cell growth assay) PMID:37787768
- amo1 (nuclear rim protein Amo1): amo1delta (deletion, cell growth assay) PMID:37787768
- rdl2 (thiosulfate sulfurtransferase Rdl2): rdl2delta (deletion, cell growth assay) PMID:37787768
- pan3 (poly(A)-specific ribonuclease complex subunit Pan3): pan3delta (deletion, cell growth assay) PMID:37787768
- nup60 (nucleoporin Nup60): nup60delta (deletion, cell growth assay) PMID:37787768
- ecm33 (extracellular leucine-rich repeat domain, receptor L domain-like Ecm33): ecm33delta (deletion, cell growth assay) PMID:37787768
- rpl3702 (60S ribosomal protein eL37): rpl3702delta (deletion, cell growth assay) PMID:37787768
- dsc4 (DSC E3 ubiquitin ligase complex subunit Dsc4): dsc4delta (deletion, cell growth assay) PMID:37787768
- rpl1201 (60S ribosomal protein uL11): rpl1201delta (deletion, cell growth assay) PMID:37787768
- pnk1 (DNA kinase/phosphatase Pnk1): pnk1delta (deletion, cell growth assay) PMID:37787768
- rec14 (Ski complex WD repeat subunit Ski8): rec14delta (deletion, cell growth assay) PMID:37787768
- syt22 (guanyl-nucleotide exchange factor): syt22delta (deletion, cell growth assay) PMID:37787768
- nup37 (nucleoporin): nup37delta (deletion, cell growth assay) PMID:37787768
- tsr401 (20S rRNA accumulation protein 4): tsr401delta (deletion, cell growth assay) PMID:37787768
- rps401 (40S ribosomal protein eS4): rps401delta (deletion, cell growth assay) PMID:37787768
- rhp14 (DNA repair protein): rhp14delta (deletion, cell growth assay) PMID:37787768
- SPOM_SPAC607.02C (uncharacterized protein): SPAC607.02cdelta (deletion, cell growth assay) PMID:37787768
- rps1401 (40S ribosomal protein uS11): rps1401delta (deletion, cell growth assay) PMID:37787768
- hob3 (BAR adaptor protein Hob3): hob3delta (deletion, cell growth assay) PMID:37787768
- nrm1 (protein nrm1): nrm1delta (deletion, cell growth assay) PMID:37787768
- rpl1601 (60S ribosomal protein uL13): rpl1601delta (deletion, cell growth assay) PMID:37787768
- pac3 (proteasome assembly chaperone Pac3): pac3delta (deletion, cell growth assay) PMID:37787768
- rpl1702 (60S ribosomal protein uL22): rpl1702delta (deletion, cell growth assay) PMID:37787768
- yox1 (MBF complex corepressor Yox1): yox1delta (deletion, cell growth assay) PMID:37787768
- git3 (G-protein-coupled receptor Git3): git3delta (deletion, cell growth assay) PMID:34984977
